Organism: Homo sapiens
Source: GenCC gene-disease validity submissions

Genes (1):
- BBS10: strong (autosomal recessive, Genomics England PanelApp); strong (autosomal recessive, Labcorp Genetics (formerly Invitae)) PMID:280066 PMID:16582908; definitive (autosomal recessive, Myriad Women's Health); definitive (autosomal recessive, G2P) PMID:16582908 PMID:20805367; 2 more

Disease: Bardet-Biedl syndrome 10
Identifier: MONDO:0014438
